USP31 (Homo sapiens): relations recorded in MSigDB transcription factor motif sets

USP31 has its expression controlled by ARNT; ESRRA; LEF1; MYC; PAX4; SREBF1.